microRNA set: GGGAGGU
Species: Gallus gallus
Database: miEAA, miRBase Seed family mature

microRNAs (1):
- gga-miR-6645-5p
